GO term: synaptic vesicle clustering
Species: Caenorhabditis elegans
Database: Gene Ontology annotations
Description: The process that results in grouping synaptic vesicles in presynaptic structures.
Identifier: GO:0097091
Parent terms: is a synaptic vesicle localization; part of synaptic vesicle cycle
Aspect: biological process
Evidence codes: IBA biological aspect of ancestor; IDA direct assay; IMP mutant phenotype

Genes annotated directly (3):
- abi-1 (SH3 domain-containing protein): involved in, IDA (occurs in brain) PMID:23028145; IMP (occurs in brain) PMID:23028145
- cla-1 (Protein clarinet): involved in, IMP PMID:29160205
- snn-1 (ATP-grasp domain-containing protein): involved in, IBA
